# Acidosis, Lactic

Organism: Homo sapiens
Source: Enrichr library DisGeNET
Set type: genes associated with a disease
Resource: https://www.disgenet.org

Genes (182):
MT-TV, COX6B1, PPARGC1A, LRPPRC, IL10, ATP5F1E, SURF1, HSPA5, PRKAA2, NDUFS6, BOLA3, PTBP1, TUFM, UQCC3, PHKG2, PDHB, PLAT, ALDOB, PPM1B, LYRM7, COX15, SDHA, SCO1, TRS-AGA2-3, TIMMDC1,
NDUFA9, PRKAB1, NDUFS8, PNPLA8, PCCB, BCS1L, MLYCD, FASTKD2, MT-TL1, SLC25A3, ELAC2, RMND1, COX20, TPK1, COQ8A, TYMP, SLC37A4, ETHE1, IBA57, POLG, MTO1, MT-CO1, PREPL, NDUFAF4, COQ2,
LIPT1, MT-TT, COA8, FOXRED1, MET, NDUFB9, BCKDHB, HADHB, MRPS16, NDUFS7, MT-ND1, ATF4, NDUFS4, MT-CYB, NDUFA1, SCO2, NDUFB11, ACAD9, NFU1, DLAT, CHAT, NDUFA2, MT-TN, TRMT10C, FH,
MT-TF, BCKDHA, SRSF2, MT-TA, COA6, PCCA, TXNIP, COX10, NDUFA10, DNM1L, MT-TW, SUCLG1, EARS2, UQCRB, MT-TQ, AGK, NAXE, SLC3A1, PDHA1, PUS1, CAMKMT, SERAC1, MT-ND4, PDHX, SFXN4,
TSFM, RRM2B, AARS2, HSD17B6, DBT, COQ9, ALDH7A1, MT-ND6, DGUOK, COA7, LARS1, MPC1, NDUFS3, NDUFV1, USP18, MT-CO2, MRPS22, ATPAF2, NDUFB3, LINC01194, NDUFA11, HADHA, NDUFAF5, NDUFAF3, PET100,
CYC1, ISCU, RPS6KA3, NDUFA5, MT-TS2, SLC47A1, YARS2, GTPBP3, LARS2, MT-TH, NDUFV2, NDUFS1, GSTZ1, TACO1, PRKAA1, MT-TS1, SLC25A4, TRMU, PTGS1, MIPEP, ARRDC4, TANGO2, NDUFAF2, MT-CO3, EIF2S3,
TXNRD1, PC, MT-TC, COX14, TMEM70, NDUFAF1, MT-TK, CA5A, NDUFA12, PDP1, TK2, MPV17, TFAM, LIAS, TMEM126B, MT-ND5, LYRM4, FBXL4, TNF, DLD, COA5, RNPS1, NUBPL, SUCLA2, UQCRQ,
SLC25A19, FARS2, HSD17B10, G6PC1, NDUFS2, OPA1, NDUFAF6
